Transcription factor: EBNA-2
Species: Homo sapiens
Database: TransmiR v3, literature

Activated microRNAs (1):
- hsa-mir-155: DG75, ChIP-seq, ChIP, Luciferase reporter assay; PMID 30021904
